Organism: Homo sapiens
Source: Gene Ontology annotations
Aspect: biological process
Evidence codes: IDA direct assay; IEA electronic annotation

Genes annotated directly (2):
- SLC22A13 (solute carrier family 22 member 13): involved in, IDA PMID:18411268; IDA PMID:35144162
- SLC5A8 (solute carrier family 5 member 8): involved in, IDA PMID:14966140; IDA PMID:15090606; IDA PMID:16729224; IDA PMID:17178845; 4 more

GO term: nicotinate transport
The directed movement of a nicotinateacetate into, out of or within a cell, or between cells, by means of some agent such as a transporter or pore.
Identifier: GO:2001142
Parent terms: is a monocarboxylic acid transport; is a nitrogen compound transport
